# phosphoribosylformylglycinamidine cyclo-ligase activity (GO:0004641)

Organism: Homo sapiens
Source: miEAA, GO Annotations indirect mature

microRNAs (7):
hsa-miR-18a-3p hsa-miR-320a-3p hsa-miR-342-3p hsa-miR-484 hsa-miR-615-3p hsa-miR-744-5p hsa-miR-769-5p
